inner ear receptor cell development
Gallus gallus, Gene Ontology annotations

The process whose specific outcome is the progression of an inner ear receptor cell over time, from its formation to the mature structure. Cell development does not include the steps involved in committing a cell to a specific fate.

Identifier: GO:0060119
Synonyms: inner ear hair cell development
Parent terms: is a neuron development; part of inner ear receptor cell differentiation
Child terms with annotated genes: auditory receptor cell development (6); vestibular receptor cell development (1); inner ear receptor cell stereocilium organization (8)
Aspect: biological process
Evidence codes: IEA electronic annotation

Genes annotated directly: involved in, IEA (4):
GABRA5, GRXCR1, GABRB3, ATP8B1

Further genes annotated to more specific terms (9):
- CLRN2 (clarin 2)
- IFT88 (intraflagellar transport 88)
- KCNQ1 (potassium voltage-gated channel subfamily Q member 1)
- MYO3B (myosin IIIB)
- PAFAH1B1 (platelet activating factor acetylhydrolase 1b regulatory subunit 1)
- PDZD7 (PDZ domain containing 7)
- TSKU (tsukushi, small leucine rich proteoglycan)
- USH1C (USH1 protein network component harmonin)
- WHRN (whirlin)
